# neuropeptide Y receptor activity (GO:0004983)

Organism: Mus musculus
Source: miEAA, GO Annotations indirect mature

microRNAs (26):
mmu-miR-105, mmu-miR-129-1-3p, mmu-miR-129-2-3p, mmu-miR-150-5p, mmu-miR-19b-3p, mmu-miR-290a-5p, mmu-miR-291a-3p, mmu-miR-292a-5p, mmu-miR-294-3p, mmu-miR-295-3p, mmu-miR-301b-3p, mmu-miR-302a-3p, mmu-miR-302b-3p, mmu-miR-302d-3p, mmu-miR-3064-5p, mmu-miR-3085-3p, mmu-miR-3087-3p, mmu-miR-3110-5p, mmu-miR-329-3p, mmu-miR-3470a, mmu-miR-362-3p, mmu-miR-466f-3p, mmu-miR-466i-3p, mmu-miR-5125, mmu-miR-5127,
mmu-miR-878-5p
